Phenotype: impaired central nervous system regeneration
Species: Mus musculus
Database: Mouse Genome Informatics, Mammalian Phenotype annotations of single-gene genotypes
Description: decrease in the renewal, repair, and/or regrowth of central nervous system tissue following injury or disease
Identifier: MP:0030012
Synonyms: decreased central nervous system regeneration; decreased CNS regeneration; impaired CNS regeneration; reduced central nervous system regeneration; reduced CNS regeneration
Parent terms: is a abnormal central nervous system regeneration

Genes whose perturbation gives this phenotype (5):
- Avil (advillin): Avil<tm1(ALPP)Fawa>/Avil<tm1(ALPP)Fawa> PMID:18160648
- Ptprf (protein tyrosine phosphatase receptor type F): Ptprf<tm1Wjh>/Ptprf<tm1Wjh> PMID:12653975
- Rhoq (ras homolog family member Q): Rhoq<tm1b(EUCOMM)Hmgu>/Rhoq<tm1b(EUCOMM)Hmgu> PMID:33156548
- Tnfrsf1a (tumor necrosis factor receptor superfamily, member 1a): Tnfrsf1a<tm1Blt>/Tnfrsf1a<tm1Blt> PMID:11517251
- Tnfrsf1b (tumor necrosis factor receptor superfamily, member 1b): Tnfrsf1b<tm1Mwm>/Tnfrsf1b<tm1Mwm> PMID:11517251
